Organism: Macaca mulatta
Source: Gene Ontology annotations
Aspect: biological process
Evidence codes: IBA biological aspect of ancestor; IEA electronic annotation

Genes annotated directly (2):
- ATP7A: involved in, IBA; IEA
- ATP7B: involved in, IBA

GO term: copper ion export
The directed movement of copper ions out of a cell or organelle.
Identifier: GO:0060003
Synonyms: copper export
Parent terms: is a copper ion transmembrane transport
